Organism: Macaca mulatta
Source: Gene Ontology annotations
Aspect: molecular function
Evidence codes: IBA biological aspect of ancestor; IEA electronic annotation

Genes annotated directly (1):
- NAGS (N-acetylglutamate synthase): enables, IEA; IBA

GO term: L-glutamate N-acetyltransferase activity, acting on acetyl-CoA as donor
Catalysis of the reaction: L-glutamate + acetyl-CoA = N-acetyl-L-glutamate + CoA + H+.
Identifier: GO:0004042
Synonyms: acetyl-CoA:L-glutamate N-acetyltransferase activity
Parent terms: is a L-amino-acid N-acetyltransferase activity
